U6 snRNA 3'-end binding
Macaca mulatta, Gene Ontology annotations

Binding to a U6 small nuclear RNA (U6 snRNA) at the 3' end.

Identifier: GO:0030629
Synonyms: U6 snRNA 3' end binding
Parent terms: is a U6 snRNA binding
Aspect: molecular function
Evidence codes: IEA electronic annotation

Genes annotated directly (1):
- METTL16 (methyltransferase 16, RNA N6-adenosine): enables, IEA
